GO term: K48-linked polyubiquitin modification-dependent protein binding
Species: Saccharomyces cerevisiae S288C
Database: Gene Ontology annotations
Description: Binding to a protein upon poly-ubiquitination formed by linkages between lysine residues at position 48 in the target protein.
Identifier: GO:0036435
Parent terms: is a polyubiquitin modification-dependent protein binding
Aspect: molecular function
Evidence codes: IDA direct assay; IEA electronic annotation

Genes annotated directly (9):
- CUE5 (ubiquitin-binding protein CUE5): enables, IDA PMID:28525741
- DOA1 (Doa1p): enables, IDA PMID:28525741
- DSK2 (ubiquitin domain-containing protein DSK2): enables, IDA PMID:28525741
- ENT2 (epsin): enables, IDA PMID:28525741
- NPL4 (nuclear protein localization protein 4): enables, IDA PMID:28525741
- RAD23 (Rad23p): enables, IDA PMID:28525741
- RPN10 (proteasome regulatory particle base subunit RPN10): enables, IDA PMID:8887631; IEA
- SHP1 (protein phosphatase regulator SHP1): enables, IDA PMID:28525741
- VPS27 (ESCRT-0 subunit protein VPS27): enables, IDA PMID:28525741

Complexes and other annotated entities (1):
- CDC48-NPL4-UFD1 AAA ATPase complex: enables, IDA PMID:12847084
